Organism: Xenopus laevis
Source: Alliance of Genome Resources disease annotations
Evidence codes: IEA electronic annotation

Associated genes (2):
- plag1.L (PLAG1 zinc finger L homeolog): implicated via orthology, IEA based on PLAG1 (Hsa)
- plag1.S (PLAG1 zinc finger S homeolog): implicated via orthology, IEA based on PLAG1 (Hsa)

Disease: pleomorphic adenoma
A gastrointestinal system benign neoplasm that is a located in the salivary glands.
Identifier: DOID:452
Synonyms: chondroid syringoma; chondroid syringomas; mixed salivary gland tumor; mixed tumor of the salivary gland; pleomorphic adenomas; pleomorphic salivary gland adenoma
Parent terms: is a gastrointestinal system benign neoplasm; is a adenoma; is a Salivary Gland Neoplasms; is a Complex and Mixed Neoplasms
